Organism: Homo sapiens
Source: miEAA, miRTarBase mature

microRNAs (42):
- hsa-miR-3911
- hsa-miR-1273h-5p
- hsa-miR-6507-5p
- hsa-miR-3689a-3p
- hsa-miR-6516-5p
- hsa-miR-362-3p
- hsa-miR-377-3p
- hsa-miR-4327
- hsa-miR-7106-5p
- hsa-miR-627-5p
- hsa-miR-3689b-3p
- hsa-miR-770-5p
- hsa-miR-26b-5p
- hsa-miR-6785-5p
- hsa-miR-488-3p
- hsa-miR-383-3p
- hsa-miR-7851-3p
- hsa-miR-8485
- hsa-miR-455-3p
- hsa-miR-5585-3p
- hsa-miR-342-3p
- hsa-miR-6780a-5p
- hsa-miR-329-3p
- hsa-miR-6807-5p
- hsa-miR-1228-3p
- hsa-miR-6799-5p
- hsa-miR-3662
- hsa-miR-30b-3p
- hsa-miR-124-3p
- hsa-miR-25-5p
- hsa-miR-4728-5p
- hsa-miR-6779-5p
- hsa-miR-4635
- hsa-miR-6883-5p
- hsa-miR-3192-5p
- hsa-miR-147a
- hsa-miR-6499-3p
- hsa-miR-490-3p
- hsa-miR-924
- hsa-miR-644a
- hsa-miR-149-3p
- hsa-miR-3689c

microRNA set: ZNF548
